Phenotype: turning frequency increased
Species: Caenorhabditis elegans
Database: WormBase phenotype annotations
Description: Animals exhibit an increase in the frequency of execution of the behavior by which the animal alters its trajectory of movement compared to control, excluding shifts from forward to backward movements (this is reversal).
Identifier: WBPhenotype:0002313
Parent terms: is a turning frequency variant

Genes whose perturbation gives this phenotype (23):
- 21ur-14100 (ncRNA): (allele) WBPaper00043908
- gpa-6 (Guanine nucleotide-binding protein alpha-6 subunit): (allele) WBPaper00043908
- 21ur-7268 (ncRNA): (allele) WBPaper00043908
- gpa-3 (Guanine nucleotide-binding protein alpha-3 subunit): (allele) WBPaper00043908
- vab-7 (Homeobox protein vab-7): (allele) WBPaper00043908
- 21ur-4646 (ncRNA): (allele) WBPaper00043908
- ins-18 (INSulin related): (allele) WBPaper00043908
- 21ur-8078 (ncRNA): (allele) WBPaper00043908
- 21ur-4260 (ncRNA): (allele) WBPaper00043908
- T19A6.1 (PQ-loop repeat-containing protein 1): (allele) WBPaper00043908
- dnc-1 (Dynactin subunit 1;Dynein associated protein domain-containing protein): (allele) WBPaper00043908
- tyra-3 (G-protein coupled receptors family 1 profile domain-containing protein): (allele) WBPaper00043908
- gpa-8 (Guanine nucleotide-binding protein alpha-8 subunit): (allele) WBPaper00043908
- ser-5 (G-protein coupled receptors family 1 profile domain-containing protein): (allele) WBPaper00043908
- 21ur-5158 (ncRNA): (allele) WBPaper00043908
- egl-42: (allele) WBPaper00043908
- unc-77 (Sodium leak channel NALCN): (allele) WBPaper00043908
- egg-5 (Inactive protein-tyrosine phosphatase egg-5): (allele) WBPaper00043908
- 21ur-2262 (ncRNA): (allele) WBPaper00043908
- jnk-1 (Stress-activated protein kinase jnk-1): (allele) WBPaper00043908
- tdc-1 (Tyrosine decarboxylase): (allele) WBPaper00043908
- tph-1 (Biopterin-dependent aromatic amino acid hydroxylase family profile domain-containing protein): (allele) WBPaper00043908
- ZK1290.18 (ncRNA): (allele) WBPaper00043908
